PMC4636226-pone.0141171.s004.xls-Genes UP mRNA-Unnamed 4
Homo sapiens, Enrichr library Rummagene signatures

Study: PMC4636226
Set type: gene sets mined from supplementary tables of open-access papers
Resource: https://rummagene.com/

Labelled up (1279):
EPSTI1, RBCK1, HBE1, NDUFB3, FCGR3A, AHCYL1, DNASE2, S100A10, TXNDC17, CERS4, NAPRT, ATP5MC3, ELF4, YWHAQ, NELFB, NABP2, ANXA4, M6PR, TEX264, CST3, ME2, NDUFAF3, IFI30, GBP2, ZCRB1,
GPR160, RHOC, ICAM2, KRCC1, ELP5, MRPL37, GABARAP, COX8A, SLC39A8, RAB5B, ALG1L2, STT3A, NME1-NME2, CMC2, FKBP2, TRADD, MPV17, CD320, AZI2, PSMD9, RFC4, DRAP1, ATG3, APOBEC3G, CLPP,
GSTM1, ZNF787, HOPX, TBC1D10B, IMMP1L, GHITM, AP2S1, RB1, NUTF2, GEMIN7, PRDX1, MRPS26, ECHS1, TOR1A, NBR1, IFI27L2, MX2, NDUFA2, HSPD1, MATK, G6PC3, RER1, SIRPG, SEL1L3, DBI,
CIAO2A, CHID1, NDUFAB1, CMC1, NSFL1C, OSTM1, TMEM218, SLC25A11, SRI, LAG3, PMVK, APOL1, EPRS1, SDF2L1, MRPL24, TRAPPC5, SNX1, RIGI, PSMD1, PLPBP, USO1, LAMTOR2, PCID2, ATP5PD, TAPBPL,
IL2RA, ADGRG1, PREB, HIGD2A, PSMA7, OAS1, PIP4K2A, SMIM11, TPD52, VAMP8, TMX1, PPIE, SNRPD3, MZB1, PIGY, MRPL18, GATD3, NAA38, PDCD6, PHPT1, APOBEC3D, CD52, MAGOHB, SIL1, FCER1G,
UCP2, TCEA1, SPG21, TRAFD1, ENO3, APMAP, PTMS, TMEM35B, UBL7, FERMT3, MT2A, PARP9, MRPS15, PGAM4, NEDD8, SH3BGRL, ITPA, MRPL23, TIMM13, THOC3, PEF1, PARP1, TTC1, CITED4, SLC25A20,
PPM1G, TXNL1, SLC39A1, PYCARD, LGALS9C, MGAT1, ATP6V0B, NUCB1, NT5C3A, TUBA1B, FCRL3, RNPEP, ITGB2, DPM2, OSTC, SSNA1, SLA2, RCC1, GLYR1, NADK, H3-3A, KLRG1, DDOST, ASAH1, CCDC107,
GPX7, COX5A, RTL8A, EFR3A, ERGIC1, DCAF13, VPS35L, COX6A1, PNP, NAXE, FGL2, FOS, STARD3NL, TRAPPC3, DMAC1, TMSB10, CAPZA1, DPY30, RTCB, TMEM256, PRR5, CST7, ELOB, DACT1, TRAPPC1,
CDC26, KLRK1, FARSB, DHFR2, CASP6, TMEM205, FCF1, CREBL2, CFDP1, MRPL15, CTSH, GET3, LBHD1, SND1, ATP6V1D, UBE2L5, PGAM1, IER3IP1, GZMA, CKLF, DDX60, HDAC2, NUDT1, POLR2F, SHISA5,
PRTN3, MTHFD1, NIT2, ARPC2, CTSZ, PAPSS1, HIKESHI, SLC40A1, NDUFS6, COA8, HIGD1A, TMEM59, TMEM14B, NCKAP1L, STK26, HVCN1, TOR2A, NEK7, CAT, MYDGF, RBBP7, CSF1R, TMEM141, TXNL4A, NME2,
TMEM258, HLA-DRB1, NDUFA13, ARL2, GZMH, CUX1, MCM4, BRK1, DCAF11, ATP6V0E2, EFHD2, UQCRC2, PRKACB, VPS35, ABRACL, UBE2L6, SERPINA1, LYPLA2, EBPL, EIF2S2, COPA, NKG7, NDUFA12, NDUFB2, SAMHD1,
ATP5ME, SQOR, HDDC2, DYNLRB1, ABCF2-H2BK1, CALHM6, TM9SF2, AKR7A3, APEH, COA4, CCDC32, TM7SF3, IFI27, GAPDH, PDCD10, ECHDC1, BATF, NHEJ1, TBCA, DHRS4, PSMA2, CHTF8, NDFIP1, PDXK, RNF130,
PGAM5, NUDT22, UQCRHL, HLA-DQA1, RPA2, RBIS, AP1S2, ABCF2, SLC35B2, S100A6, HDGF, CLN6, GTF3C6, LGALS9B, ALG1, NT5DC1, SSBP1, HEXB, WARS1, APOL2, REEP5, ADAP1, MRPL52, NDUFB6, TFDP3,
RSAD2, IQGAP1, FCN2, PARP4, IRF7, ATP13A3, PSMB10, DEFA5, TSLIG1, GPR171, MRPL34, RALB, VKORC1, ACP5, MAN1A1, NIPSNAP1, BAG1, IFITM3, MRPS33, ADTRP, DPP4, ACTN4, EMC4, AGFG1, EIF2AK2,
TIMMDC1, LY6E, GZMB, SH3BP5, STOM, PDS5A, GLIPR1, PDLIM1, CCT6A, IBTK, GLIPR2, TMEM230, TXNDC12, LAP3, HTATSF1, HSPBP1, ATP5MF, VAT1, ZNF524, AP2B1, LAMP2, TOP2B, PPID, NTPCR, GPI,
PGLS, GRN, ARF3, CBFB, SETD3, CFL1, MTHFS, GIMAP4, LSM10, ATP5F1E, GDI2, MSRB1, FKBP1A, CD244, PPP1R14B, CCT7, SLC66A3, GALM, ATP5MK, DCTN2, RRAGC, ANP32A, DNPH1, MS4A7, ENO1,
GABARAPL2, RRM2, HMGA1, RPP25L, WDR77, PLEK, ITM2C, MAT2B, SF3A3, CTSG, ALG5, ANXA2P2, CCT3, NDUFA8, PSMD4, DERA, IL10RB, PSMD2, PARK7, SSR1, HLA-DQA2, TSPAN31, CD68, PPP4C, GSK3A,
BST2, RPA1, STRADB, MYL12A, COMT, CD63, IMPDH2, VDAC1, NSMCE1, SPRYD3, CSK, OASL, RPA3, BSG, SEC11A, HSD17B12, KIAA2013, SEC11C, HSPB1, PDAP1, UBR7, AHCY, FIBP, TWF2, GALNT2,
IDH2, PIGP, SLC39A3, ATP5MC1, DYNLL1, STIP1, TAF12, EIF3J, HACD4, SDHC, DDTL, DCK, SEC61B, LYPLA1, P2RX5, COX7A2L, PDLIM2, MRPS31, LSM6, SIGMAR1, BCL2A1, H1-2, CD3G, TMED2, TMEM126B,
MRPS18C, COX16, NMRAL1, NDUFB7, ERGIC2, MTERF1, GNG5B, RHOT1, ABI3, SIRPB1, PRUNE1, SMS, CDK4, OCEL1, PSAP, GSTO1, SELL, GSTM5, NAA11, MTPN, FKBP1C, ADA, YIF1B, BANF1, EXOC5,
SPON2, LAMP3, SERPINB1, DDB1, FGFR1OP2, ROMO1, ZNF585B, DHFR, RNASEH2B, EBNA1BP2, HMOX2, RAC2, EFCAB14, SH2D1A, TIMM8B, HNRNPR, AGK, EIF2S1, GSTP1, MAD1L1, CYC1, CHST12, SDHAF3, DBNL, LMAN2,
TMEM208, CHP1, VPS26C, CAPNS1, SNX3, CBX1, MYL6B, NDUFB10, FCGR3B, AKR7A2, TCL1A, MGMT, CD82, MRPS6, MYD88, H2AC25, RNASEH2C, ITM2A, PSMC5, BRI3, PRKAG1, DPM3, THOC7, SKA2, SPATS2L,
CUEDC2, TYROBP, ATP5MC2, SLX9, CKS1B, DTX3L, ISG20, DPP3, PRELID1, SRP9, CLNS1A, LASP1, PSMF1, PSMB1, TPST2, ARFRP1, IFIT3, PTTG2, LYZ, RAB10, PRR13, FAM110A, TARS1, CSRP1, STX11,
ZDHHC2, COTL1, PRDX5, TREX1, RFXANK, TBC1D1, HPS3, NUCB2, AKR1A1, ANTKMT, RAB5IF, IRF2, HDDC3, MAPK1, DERPC, SLC25A5, KARS1, ATPAF1, WDR83OS, CREB3, DEXI, FDPS, SEM1, GNPTAB, ERP44,
IFIT1, COPS6, PCMTD1, PMAIP1, CFAP298, SLAMF6, PSENEN, LIMS1, DNAJC10, LRP10, THOC6, PTTG3P, PSMD13, BMI1, PNKD, RALBP1, RECQL, GART, PFN1, ANXA6, TSEN15, SERF2, SLC50A1, CNPY2, SEC13,
RTL8C, SNRPD2, GPX1, NUDT5, ANAPC16, ABHD17A, CFD, KLHDC3, PLSCR1, ENY2, H3-5, NQO2, ASH2L, DDT, SNF8, ACOT8, RGS19, SIT1, ARMC6, SH2D3C, MRPL11, GIMAP6, RINL, CD81, STAT1,
PRR5L, RUVBL1, FAM174C, GNS, CD8B2, VTI1B, SPN, SNAPIN, CALR, ZMAT5, TIGIT, CYBA, TMOD3, ATP1B3, ADAM10, BLOC1S1, SNAP23, HSPA8, CFP, PDIA4, TMEM160, PAICS, SP140, LGALS1, NPC2,
MRPL51, DIAPH1, HLA-DRB3, MACROH2A1, BID, ETFA, RAB27A, IFI44L, PTPN9, SSRP1, GNG2, LSM12, ASCC1, DHRS4L1, UCHL3, PAK2, APOBEC3H, ST6GAL1, MTLN, LMO4, RPN1, EIF4EBP2, FKBP11, BLCAP, PA2G4,
AIFM1, HSP90B2P, FKBP3, DOK2, ATP6AP2, FGR, ECH1, SNX15, HADHB, PSME2, ING4, DHRS7, CX3CR1, POLR2L, NME2P1, SLC71A2, PPP2R5D, ALDH18A1, UBL5, SPACDR, BOLA3, CNDP2, CHST2, CPSF3, GFER,
RAB11A, EIF3I, PRSS23, MRPL14, VMP1, IARS2, APOBEC3F, KDELR2, IGLL5, EXOSC5, SAMD9L, SEC61G, MRPL48, ORMDL2, PGD, ACAT1, PSMD14, SNRNP25, PTGER2, SOAT1, TMEM147, PLPP5, KLRC4-KLRK1, DYNC1I2, SMIM20,
COPB2, WDR1, HDHD5, HPF1, CD3E, PAFAH1B3, LYN, KLF10, MX1, CMTM6, POC1B, COPE, STOML2, FH, MIF, RUVBL2, CAPN1, MDFIC, CCDC90B, PPIB, ZYX, SLC46A3, RNF187, CTSW, TMEM179B,
PLAC8, HENMT1, MYCBP, TMED9, KLRD1, IFITM2, SNX17, LGALS3BP, SKIC8, HSD17B4, COX6B1, CKS2, UFD1, CRLS1, PPIA, PDHA1, CHCHD2P9, RDH11, SNAP29, GNAI2, PKM, AP2M1, CHCHD1, NDUFAF8, ARL1,
ISY1-RAB43, ATP5F1A, CHCHD10, HTATIP2, COMMD8, PRMT5, ACAA2, TXNDC15, KIAA0040, ARPC3, YWHAH, PDCD5, TXN, PPP2CB, IFIT1B, UQCR11, FBXO6, YIF1A, PHB1, GSR, NDUFC2-KCTD14, TESC, IFNGR2, GNG5, TALDO1,
VASP, UQCRH, WBP1L, SYNGR2, ECI1, PPA1, CACYBP, NHP2, DARS1, SEC23B, HINT2, CYRIB, SLC38A10, ACSL5, SPCS1, MPO, SCOC, QDPR, PRDM1, TLN1, CASP5, P4HB, GOT2, FABP5P3, VIM,
CDK2AP2, LAMTOR1, UBE2L3, TRMT112, DECR1, OXCT1, ISY1, MYL6, MRPL36, IFITM1, FCRL5, SP140L, ITGB1BP1, PITPNA, DAD1, LBH, SMIM30, SLC35A4, ITGAM, CDKN1C, LIPA, USP41P, ELAVL1, SH3BGRL3, CMTM3,
ISOC2, CD53, UQCC2, ITGB7, PPT1, SELENOH, UNC93B1, QSOX1, GBP1, DUT, GNB2, SELENOS, ATP6V0E1, MRPS34, PDCD2, UNC45A, IL2RB, IFI35, CNPY3, TMED3, RGS3, CRELD2, USB1, RHOB, GIMAP1,
PTPRCAP, OGDH, TOR3A, JPT1, RAB37, HIGD2B, TRIM69, UQCRQ, SCP2, MEA1, PSMA5, TNFRSF1B, NPTN, RTF2, TCEAL8, DNAJB11, EIF2S3B, MDH1, CYB5A, ARL5A, ANAPC11, IL2RG, SAE1, CMPK2, RPN2,
DHRS4L2, MCM3, SELENOF, PDE6D, MRPL28, AHSA1, CHCHD3, SPCS2, TMEM250, CASP1, CALM3, IRF8, NNT, PRPS2, TOMM6, ALOX5AP, CCDC97, MAPKAPK3, CNIH1, LGALS9, S100A11, OSTF1, S100A4, PSMA4, NME1,
ALDH9A1, STK16, LMAN1, NDUFA1, LSM4, COA3, B3GALT6, TMEM69, OAZ2, FCN1, MCTS1, PRDX4, SELPLG, EFTUD2, IGLL1, PPA2, UBE2V2, WRNIP1, EXOSC1, ELANE, HCST, PTTG1, CASP4, MSN, AAGAB,
HPRT1, ALDOA, ARL6IP6, UBE2E1, UBE2J1, CD38, ACADM, YIPF1, DTYMK, ILK, BCL2L12, TRPV2, CISH, SMIM29, EIF2S3, S100B, FCRL6, ELOF1, PARVB, OAS2, PSMC4, NASP, CMSS1, CD74, PTPN18,
FAM89B, OST4, HMOX1, CHMP5, DCPS, HM13, STX8, PSME1, POLD4, TMEM14DP, AAMP, CD8A, CINP, ATOX1, TADA3, PRMT1, LTA4H, TSPAN17, UGP2, GRK6, POLR2G, PRKACA, PSMB6, SUB1, CYB5B,
RPS27L, VPS72, KLF6, CHMP2A, IFI27L1, STMN1, TSPAN3, TMEM14EP, ANXA5, BZW2, METTL5, PYCR2, NDUFA7, TPD52L2, CSTB, CXXC5, CALCOCO2, LGALS3, SUPT4H1, MCM5, CARHSP1, NCAPD2, HELZ2, MYL12B, SLAMF7,
CLIC3, MT1X, TTC38, CANX, KIAA0930, CLPTM1L, NDUFA11, EAF2, ISG15, UQCR10, ICMT, OMA1, AOAH, ETFB, PCNA, NDUFC2, CBR1, CD79B, PRPSAP1, TXNDC5, PCMT1, PRF1, SFT2D1, DCTPP1, CERS2,
SOCS2, CTSD, MRPL12, PIK3AP1, HLA-DRB5, BCL2L13, AURKAIP1, LSM5, VSIR, NMI, MRPS12, RNF181, ATP5PF, DSTN, PRDX3, ATP5F1D, NPDC1, AK2, DNAJC1, ANP32CP, POLR2E, H2BC13, MICOS10, LBR, CD164,
ERAP1, GLRX3, AIDA, PIGK, JCHAIN, TXN2, NUDT2, RTN3, COA6, FARSA, SDHD, GBP3, HADH, VPS36, XTBD1, FAM162A, RHOA, RBX1, SNX32, TPP1, CPNE3, SPI1, LPAR6, EVI2B, ATP5F1EP2,
PSMD8, ECI2, COMMD3-BMI1, AP2A1, APOBEC3B, TRIM14, SHMT2, PDIA6, MYG1, BCL2L1, MTCH2, CCDC85B, PSMG1, SUGT1, BORCS7, NSA2, XBP1, GNPDA1, PIM1, PPP1CA, NDUFB1, CAP1, ARL6IP5, CCT5, LPXN,
TMEM101, AGTRAP, GRHPR, HCLS1, LPCAT1, MAP2K1, CD3D, ATP5F1C, KRTCAP2, UQCRC1, UCHL5, SRF, AKR7L, HSP90B1, GGCT, MRPS11, SEPTIN2, TOMM5, TFDP1, FKBP5, RPUSD3, CCDC167, OAZ1, TNFSF10, TYMP,
ANXA2, PEA15, AP1S1, SEC61A1, VAMP5, CTNNBL1, OAS3, ACTR3, RAB29, S100A9, PSMA6, GZMK, ALG8, MGST3, COPS9, STK40, MPDU1, PTEN, ATP5PB, DUSP23, TAX1BP3, PCK2, CAPG, ESYT1, UBE2A,
NDUFS7, CTSC, CYB5R4, RNASEK, HAUS1, CDC42EP3, SRM, ARPC5, MFSD1, SSR3, SEPTIN7, TMCO1, PRCP, SAMM50, CORO1A, TPM3, KDELR1, DUSP1, CNN2, RTL8B, NOP10, RPS6KA1, SAMD3, TMEM106C, WASHC3,
MICOS13, HNRNPA2B1, ATP6V0D1, HLA-DRB4, CTSS, PTP4A2, CYB561A3, NDUFB5, PTPA, HDHD2, LYRM1, PRMT2, RNF167, PLEKHJ1, ARPC4, TMBIM6, CD27, SIRT2, XRCC5, SUCLG1, CD8B, MLEC, TMEM14C, CD48, AARS1,
FABP5, FLI1, ACSS1, ELP6, PLGRKT, GMPR2, NDUFAF2, HCK, ATP2B4, USP18, NHERF1, ACTR2, COMMD4, MPG, CHCHD2, COMMD3, CAPZB, COX14, ZNF585A, COG4, DENR, ARPC1B, RRAS, GLRX, ATP6V1F,
TMBIM4, S100A8, ZNHIT1, BLVRA
